MTF1 (metal regulatory transcription factor 1)
Homo sapiens, ChEA3 tissue library, fibroblast

Content: genes co-expressed with the factor in samples of this tissue

Co-expressed genes (300):
H2AZP3 PABIR3 INKA2 ZNF660 HAVCR2 GCNA LCTL GAL3ST1 RP11-6J24.3 YPEL1 RP11-488C13.1 RP11-753C18.8 CHST9 CTXND1 GRAMD4P3 AIPL1 KCNJ11 RABL2B CH507-9B2.9 GNL2 KARS1P3 HDAC6 CHCHD5 RP11-483G21.3 RTP1
HSFY2 RP11-176H8.3 DDX51 CBX4 SPATA31A7 RPL26P37 ZNF611 ART3 MRPL49P1 SHE LAT2 KRTAP9-6 HCAR1 KDM2B HTR7P1 PRSS27 AC016582.2 RP11-162A23.5 RP11-451M19.2 RP13-104F24.3 TRIM63 SLC13A1 AC009967.3 IMP4 ZNF962P
NCKAP5 AACS KCTD18 CCDC62 GPRASP3 ZNF148 TMPRSS3 MSH5 PDILT AP000347.2 RP11-77H9.1 KHDC1 RPL21P106 TNFRSF13B ASB11 GINS4 BCL2L14 ZNF554 TREML2 VPS33B OSGEP CACNB3 AC136616.1 MYO18A STX7
SAC3D1 ELOCP33 ZNF347 LRRC25 DIPK2B PACSIN3 ZNF431 CTD-2542C24.2 BCLAF3 C2orf15 FRMPD1 SIRPB2 RP11-796G6.1 KLHL35 THNSL1 CA1 TSEN54 MPV17L CREG2 RPL24P2 RP11-731J8.1 PTPN3 SLC35G5 SLC35A3 HBG2
RPAIN AC016712.1 ACBD7 WFDC8 RP11-566K19.12 MS4A7 VKORC1L1 NPAT NOM1 FBXL8 TMEM44 AUNIP NWD1 ZNF763 PAQR6 PANO1 IAPP ALDH2 HSPD1P6 TERF1P5 BCL2L11 ZNF724 CD96 FRG2 POLR2J2
RP11-209M4.1 ZNF70 CASQ2 GP5 ARHGAP33 DNAJC5G RPL15P2 EBPL RPS23P6 ACAP1 NIPAL1 GRIK1 NMUR1 HAP1 RBM20 CLDN16 HMGB1P39 RP11-270M14.1 LRRC37A17P RPL21P126 ZCCHC9 KLHL25 CYP1A2 PCDH12 RDH13
SVOP FKBP2 UGT2B11 ODAPH CDK19 MUC21 USP13 LY6G5B CCDC198 F2RL3 OAZ2 G6PC2 EXOC3L2 AC025335.1 NT5DC3 E2F3P2 CMBL DCDC1 PSTPIP2 MKRN2OS LIX1 AC005154.7 P3H4 CCDC38 AGBL4
AC092933.4 NCOR1 ZNF283 CLN3 MOCOS VRK3 CYTH4 GP1BB MPIG6B TTLL2 RP11-382D8.5 HCN1 ZNF8 UGT1A1 AC110926.4 LRRC57 GTF3C4 CTC-559E9.6 SLC25A16 SLC6A16 TMPRSS12 USP9YP3 DDX43 ARID3B NOTO
LHFPL5 MAEL PIP5K1B USF3 SLAMF6 PSMD10P2 RNF125 HOGA1 RANBP3 BOLL RPL29P25 CYP4F3 AP1S3 CASP9 KCNG4 CEP126 PAAF1 RP11-492M23.2 AC005752.10 PKD1L2 ZNF101 RP11-234A1.1 AC022210.2 BST1 YAF2
NAIF1 LNX2 ORAI2 UBXN11 PDSS2 LRRN2 ZNF275 IMMP1L ACP7 CDC20B RETREG2 DDX12P DDB2 APOBEC3A KANSL1L PRELID3A CATSPERG JMJD7-PLA2G4B FTLP3 WDPCP SPOP DENND5B FDXACB1 MLIP MLKL
MORN1 ENPP3 MINDY2 PLA2G2D CMC4 VSIG1 BEND7 SLC30A8 CLCN3P1 PDZD7 CDC42EP2 GRHL1 SPRYD4 STAP2 GALNT6 RPL32P3 DISP2 ZNF599 GOSR1 PRORSD1P VENTXP4 ARHGAP27 TBC1D30 SPATA31C1 LSM11
PEX26 ADGRF1 KLHL6 FOXRED2 RILPL1 RP1-228H13.1 P2RX5-TAX1BP3 CRTC3 SCNM1 CIBAR1P2 USP29 ACADL FBXW12 CRLF2 ZIK1P1 DDO RP11-586D19.1 RPL21P122 KANK3 AQP6 PRND RP11-454F8.2 PLEKHM1P1 RP11-305B6.1 NLRX1
